# pancytopenia

Organism: Homo sapiens
Source: Harmonizome dataset HPO Gene-Disease Associations
Set type: phenotype
Association: gene-phenotype associations by mapping disease genes to disease phenotypes
Measurement: association by data aggregation

Genes (34):
- SH2D1A (SH2 domain containing 1A)
- GBA1 (glucosylceramidase beta 1)
- FANCC (FA complementation group C)
- GATA2 (GATA binding protein 2)
- NOP10 (NOP10 ribonucleoprotein)
- TNFSF11 (TNF superfamily member 11)
- PCCB (propionyl-CoA carboxylase subunit beta)
- ATR (ATR checkpoint kinase)
- WRAP53 (WD repeat containing antisense to TP53)
- COQ2 (coenzyme Q2, polyprenyltransferase)
- ITK (IL2 inducible T cell kinase)
- TCN2 (transcobalamin 2)
- DHFR (dihydrofolate reductase)
- PCCA (propionyl-CoA carboxylase subunit alpha)
- RAB40AL (RAB40A like)
- MPL (MPL proto-oncogene, thrombopoietin receptor)
- LMBRD1 (LMBR1 domain containing 1)
- TINF2 (TERF1 interacting nuclear factor 2)
- MMAB (metabolism of cobalamin associated B)
- IVD (isovaleryl-CoA dehydrogenase)
- MMAA (metabolism of cobalamin associated A)
- PALB2 (partner and localizer of BRCA2)
- SBDS (SBDS ribosome maturation factor)
- TCIRG1 (T cell immune regulator 1, ATPase H+ transporting V0 subunit a3)
- SRP72 (signal recognition particle 72)
- FANCA (FA complementation group A)
- NHP2 (NHP2 ribonucleoprotein)
- RNASEH2A (ribonuclease H2 subunit A)
- FANCD2 (FA complementation group D2)
- CD27 (CD27 molecule)
- DKC1 (dyskerin pseudouridine synthase 1)
- FANCE (FA complementation group E)
- HOXA11 (homeobox A11)
- TERC (telomerase RNA component)

Link: http://compbio.charite.de/hpoweb/showterm?id=HP:0001876
